primary autosomal recessive microcephaly 9
Homo sapiens, Alliance of Genome Resources disease annotations

A primary autosomal recessive microcephaly characterized by head circumference more than 3 standard deviations below the age- and sex-matched population mean and impaired intellectual development, with no other associated malformations and with no apparent etiology that has material basis in homozygous or compound heterozygous mutation in the CEP152 gene on chromosome 15q21.

Identifier: DOID:0070292
Synonyms: MCPH9
Parent terms: is a autosomal recessive primary microcephaly
Evidence codes: IAGP association of genotype and phenotype

Associated genes (1):
- CEP152 (centrosomal protein 152): implicated, IAGP
